Organism: Homo sapiens
Source: Enrichr library DisGeNET
Set type: genes associated with a disease
Resource: https://www.disgenet.org

Genes (315):
SEPTIN2, ABCB1, ABCD1, ACADS, ADARB1, ADH1B, AHI1, AKT1, ALAD, ALDH2, ALDH5A1, ALG9, ANK3, APOBEC3A, APOBEC3C, APOE, ARHGAP26, ARHGEF7, ASCC1, AVP, B3GAT1, BAG1, BCL9, BDNF, BMAL1,
BMP1, BP2, BRD1, C20orf181, C9orf72, CACNA1A, CACNA1C, CALR, CARTPT, CCKAR, CD34, CD40, CD9, CDH17, CECR, CGAS, CHN2, CHP1, CHPT1, CHRFAM7A, CHRNA7, CLINT1, CLN3, CLN8, CNP,
CNR1, CNTNAP2, COL21A1, COMT, CPLANE1, CPLX1, CPLX2, CPVL, CPZ, CRHR1, CRP, CSF2RB, CSNK1E, CYP27B1, CYP2B6, CYP2D6, DAO, DAOA, DAOA-AS1, DBI, DCAF7, DDC, DGCR8, DHDDS, DIPK1A,
DISC1, DLX1, DNASE1L3, DNMT1, DPYSL2, DRD1, DRD2, DRD3, DRD4, DRD5, DRP2, DTNBP1, EBPL, EGR1, ELK3, EPM2A, ERBB4, ERVW-1, ESR1, F2RL1, FAAH, FBN1, FEZ1, FGF9, FGFR2,
FGFR3, FKBP5, FTL, FTO, FZD3, GABRA1, GABRB2, GABRG2, GABRG3, GAD1, GADD45B, GCH1, GHR, GLUL, GNA12, GNAS, GNB1L, GPR52, GRIK3, GRIK4, GRIN1, GRIN2A, GRIN2B, GRM2, GRM3,
GRM5, GRN, GSTA1, GSTP1, GSTT1, HCG9, HDAC2, HLA-B, HLA-C, HLA-E, HPGDS, HRH1, HSD17B10, HSPA9, HTR1A, HTR1B, HTR2A, HTR2C, HTR5A, HTR6, IFNG, IGF1R, IGFBP2, IL10, IL6,
ITM2B, KCNH2, KCNH6, KCNK5, KIDINS220, LEP, LEPR, LINC02210-CRHR1, LMBRD1, LMOD2, MAOA, MAOB, MAPT, ME2, MECP2, MED12, MEF2A, MGAT1, MIR137, MMP9, MTHFR, MTNR1B, NALCN, NALCN-AS1, NCKAP5,
NDE1, NDEL1, NDP, NDUFS4, NFKB1, NHLRC1, NHS, NOTCH2, NOTCH4, NPAS1, NPAS3, NPC1, NPC2, NPL, NPY, NPY1R, NQO2, NR1I2, NR3C1, NRG1, NRGN, NRSN1, NTF3, NTRK1, NTS,
OLIG2, OPRD1, OPRM1, OXT, PAFAH1B1, PAH, PAK3, PAK5, PAWR, PBRM1, PCDH11X, PCDH11Y, PCDH19, PCNT, PDE10A, PDE11A, PDGFB, PDGFRB, PDSS1, PER2, PGPEP1, PHF8, PICK1, PITRM1, PLA2G4A,
PLA2G6, PLG, PPOX, PPP1R1B, PPP3CC, PRCP, PRDM8, PRKAR1A, PRKCA, PRNP, PTPRC, PVALB, RAPGEF5, RARB, RBM12, RELN, RGS4, RGS9, RIN2, RPS6KA3, RTN3, RTN4R, S100B, SAFB, SAT1,
SELENBP1, SEMA6A, SEPHS1, SERPINA3, SGSM3, SHANK1, SHOX2, SLC12A2, SLC12A6, SLC18A2, SLC1A1, SLC1A2, SLC20A2, SLC22A3, SLC39A3, SLC52A1, SLC6A19, SLC6A3, SLC6A4, SLC6A9, SMC2, SMS, SNAP25, SNCA, SOBP,
SOD2, SP1, SP3, SP4, SP8, SPAST, SRCIN1, ST3GAL1, ST6GALNAC1, STS, TARDBP, TBX1, TBX4, TCF4, TDO2, TENM4, TET1, TGFB1, TGIF1, THOP1, TMED2, TOMM40, TPH2, TPPP, TRIM9,
TRPM2, TSPO, TTC19, TWNK, TYR, UROD, VDR, VPS13A, WAS, WFS1, WWC1, ZFYVE26, ZNF41, ZNF804A, ZSCAN31

Gene set: Psychotic Disorders
